Elevated circulating S-adenosyl-L-homocysteine concentration
Homo sapiens, Human Phenotype Ontology gene annotations

Increased concentration of S-adenosyl-L-homocysteine in the blood circulation.

Identifier: HP:0034730
Synonyms: Elevated AdoHcy concentration
Parent terms: is a Abnormal circulating non-proteinogenic amino acid concentration

Genes with this phenotype in their diseases (1):
- ADK (adenosine kinase): adenosine kinase deficiency (OMIM:614300, 5/6)
